Organism: Homo sapiens
Source: DGIdb

Targets (4):
- CLK2 (CDC like kinase 2): inhibitor; GuideToPharmacology
- IRAK1 (interleukin 1 receptor associated kinase 1): inhibitor; GuideToPharmacology
- IRAK4 (interleukin 1 receptor associated kinase 4): inhibitor; GuideToPharmacology
- MAP3K7 (mitogen-activated protein kinase kinase kinase 7): inhibitor; GuideToPharmacology

Compound: TAKINIB
